# Chondrocalcinosis 2

Organism: Homo sapiens
Source: Rat Genome Database disease ontology annotations
Evidence codes: EXP inferred from experiment; IAGP association of genotype and phenotype

This disease is a common condition that usually results from deposition of crystals of calcium pyrophosphate dihydrate (CPPD) in articular hyaline and fibro-cartilage. CPPD crystal deposition may be asymptomatic or associated with characteristic acute attacks ('pseudogout') or chronic arthritis. It can be detected radiographically. Chondrocalcinosis occurs in 3 forms: a primary hereditary form (e.g., CCAL2); a form associated with metabolic disorders (e.g., hyperparathyroidism, hemochromatosis, and hypomagnesemia); and a sporadic form, which may in some cases represent the hereditary form.

Genes annotated directly (2):
- ANKH (ANKH inorganic pyrophosphate transport regulator): EXP from CTD; IAGP from ClinVar; IAGP from OMIM; 3 more
- ALPL (alkaline phosphatase, biomineralization associated): IAGP from ClinVar PMID:24276437; IAGP from ClinVar PMID:25741868

Identifier: DOID:9006590
Synonyms: Calcium Gout; Calcium Pyrophosphate Arthropathy; calcium pyrophosphate dihydrate deposition disease; calcium pyrophosphate dihydrate deposition disease 2; CCAL2; CPPDD
Parent terms: is a chondrocalcinosis
